PMC6843074 F4
Homo sapiens, Enrichr library PFOCR Pathways 2023

Study: PMC6843074
Set type: genes read from a pathway figure of a published paper
Resource: https://pfocr.wikipathways.org/

Genes (13):
S100A9, CDK4, CXCL5, MMP3, CCL12, MMP1A, MMP1, CCL2, IL22, TYK2, S100A8, S100A7, IL22B
